progressive hair loss
Rattus norvegicus, Rat Genome Database, Mammalian Phenotype annotations

thinning of hair (coat) over time, usually in a defined pattern, until entirely gone with no recurrent growth

Identifier: MP:0009004
Parent terms: is a abnormal hair growth

Genes whose perturbation gives this phenotype (2):
- Krt71 (keratin 71): PMID:20179389
- Mecp2 (methyl CpG binding protein 2): PMID:27329765
